# ESRRA (estrogen related receptor alpha)

Organism: Homo sapiens
Source: RegNetwork

Targets (95):
NFKBIA, SLC33A2, NRSN2, LRPPRC, TPRN, LZTS3, MACF1, TCEA2, PSMA7, NOP9, BCL2L2, NBPF1, GPT, SOCS1, ESR1, PPIA, PDRG1, NCOA3, NR0B1, ESRRG, ROCK1P1, UCKL1, CST3, DAP3, ANKRD30BL,
TP53INP2, LYST, DCAF11, DHRS2, EMC9, PCK2, DYNC1H1, PSME2, SOX18, SLC17A9, GTF2B, IPO4, NR2F1, DUT, ESRRA, NIPSNAP1, RAB17, PNN, THTPA, FASTKD5, SLC25A6, FITM1, PRKCB, SNAI1, ATP5F1D,
RABGGTA, NCOA1, MTRNR2L1, PROX1, TINF2, CABLES2, SS18L1, PSME1, USP20, CYP19A1, TKT, NR0B2, GMPR2, NEDD8, KHNYN, TRIM47, EXOSC6, PRKCD, NEURL2, SAMSN1, PNRC2, SNAI2, MST1P2, PPARGC1A, SLC7A5P2,
PPP1R3E, PNRC1, NR2F6, AP5S1, TM9SF1, AHR, SRXN1, PCYT2, CTSA, NRIP1, AJUBA, UBOX5, SLC2A4RG, LIME1, MIDN, RNF31, LINC00910, PMF1, DHRS1, ACY1
